phosphopantothenate--cysteine ligase activity
Saccharomyces cerevisiae S288C, Gene Ontology annotations

Catalysis of the reaction: CTP + (R)-4'-phosphopantothenate + L-cysteine = CMP + diphosphate + (R)-4'-phosphopantothenoyl-L-cysteine. Cysteine can be replaced by some of its derivatives.

Identifier: GO:0004632
Synonyms: phosphopantothenate-cysteine ligase activity; phosphopantothenoylcysteine synthetase activity
Parent terms: is a acid-amino acid ligase activity
Aspect: molecular function
Evidence codes: IBA biological aspect of ancestor; IDA direct assay; IEA electronic annotation; NAS non-traceable author statement; RCA reviewed computational analysis

Genes annotated directly (1):
- CAB2 (phosphopantothenate--cysteine ligase CAB2): enables, IDA PMID:30653991; IEA; IBA; RCA (part of coenzyme A biosynthetic process; occurs in cytosol; has input (R)-4'-phosphonatopantothenate(3-); has input L-cysteine zwitterion; has input CTP(4-))

Complexes and other annotated entities (1):
- Coenzyme A-synthesizing protein complex: enables, NAS PMID:19266201
